Lymphoma (part 2 of 2)
Homo sapiens, Harmonizome dataset DISEASES Text-mining Gene-Disease Association Evidence Scores 2025

A malignant (clonal) proliferation of B- lymphocytes or T- lymphocytes which involves the lymph nodes, bone marrow and/or extranodal sites. This category includes Non-Hodgkin lymphomas and Hodgkin lymphomas.. A cancer that affects lymphocytes that reside in the lymphatic system and in blood-forming organs.|A general term for various neoplastic diseases of the lymphoid tissue.|Any of a group of malignant tumors of lymphoid tissue that differ from HODGKIN DISEASE, being more heterogeneous with respect to malignant cell lineage, clinical course, prognosis, and therapy. The only common feature among these tumors is the absence of giant REED-STERNBERG CELLS, a characteristic of Hodgkin's disease. (Experimental Factor Ontology, EFO_0000574)

Set type: disease
Association: gene-disease associations from automated text-mining of biomedical literature
Measurement: association by text-mining

Genes, continued:
SS18, USP20, COL17A1, KPNA4, IFI6, PLIN2, FGFR1OP2, SPRY1, WNT7B, CCAR2, POU3F2, STARD13, HOXB7, NKX2-3, IL37, CFH, TBX1, KLF3, TFPI, PIWIL2, SGO1, PLCB3, UTY, RPS20, EME1,
KHSRP, PRPS1L1, ZMYND8, FCRL1, BRD1, SRPRA, BCL2L15, MXD3, PTPRT, TACR1, PPP1CB, TDP1, PER3, DTL, NR2F2, UGCG, LGALS8, HMBS, MAP3K3, EFNA1, EPRS1, FANCG, KLC1, SMC4, EIF1,
SLC11A2, INTS6, PLA2G4A, PARG, LCP1, TOB1, NFE2L3, SF3A1, ABCB4, PCK1, GINS2, SND1, YWHAB, CHIT1, PGK2, ZMIZ1, OAS3, HSPA6, RAB27B, THRB, SERPINA5, GFPT1, CSMD3, IL18RAP, HVCN1,
GRIN2B, RAP2B, FBXL2, ARF3, APLNR, RREB1, TRIM71, RHOU, ASGR1, IFI44L, KL, SETD3, IKZF5, NPIPA1, XCL2, LAMTOR5, PCNT, MTCP1, KPNA1, ECT2, UBA3, CTAGE1, ACVR2A, WNT2B, UCP1,
MCM10, COL2A1, MTA2, PTGER3, COX4I2, NOP10, SAG, ZNF77, SERPINB2, MAPK4, TLE4, ARF1, MUL1, TPT1, PNLIP, CCDC22, GH1, HMGCS1, MSTN, RPS24, RGS18, PTPRG, NOP53, PPP6C, SIGIRR,
TKT, NDRG2, AKR1B1, CAND1, DDX20, KIF2C, ASCC3, PRKCI, HNRNPLL, DNAJB9, PSEN2, EIF5, SOX15, ANKRD26, MAFK, PDCD2, HLA-DRB5, PAXIP1, IL18BP, GABPA, STX17, KMT5C, PTPN14, ADAM12, IFI44,
AQP5, BCAP31, DMTF1, GPR34, BGN, OTULIN, FRAT1, MAP3K12, CTNNA1, POLDIP3, NTSR1, FZD4, TNS3, UGT1A9, NFIC, NFATC4, EDNRA, AGO3, ASAH1, POFUT1, AKR1C1, CLDN3, MTF2, MCTS1, RNASE2,
GRN, PTGER1, SENP3, CSE1L, PRKAB1, ACTG1, MAPRE3, PPP2R5C, IKZF4, APLN, IMMT, ACTN4, RGS13, PF4V1, PCGF6, MARCHF8, SYNCRIP, MAP4, MAP3K11, GAB1, GABPB1, PRDX4, ESRRB, RANBP1, GFER,
HNRNPM, NLRX1, ATF1, EGFL7, SLX4, S1PR4, RASGRF1, PLAG1, DCAF1, H3C3, NFYB, CXADR, ZNF423, KLF9, SOST, RPL15, KRT17, SMARCE1, PIAS2, S100A6, TIMELESS, ING5, SLC34A2, HNRNPUL1, KSR1,
GPR132, CA6, CSH2, BST1, MYEOV, PROK2, RAP1A, EIF4EBP2, SIN3B, MZB1, GPC2, CTC1, MFHAS1, CES1, OASL, CTH, HAND2, RELN, AQP3, TPH1, STC1, LBR, QKI, LILRA4, KLF13,
SNRPA, ALKAL2, TBX2, DACT1, USP17L2, ADAM28, SNRNP70, E2F8, VDAC3, PHF20, CLPP, PHF5A, SUPT6H, APOBEC3C, NPLOC4, MKNK2, FSHR, PHF8, PPP1R3A, CSNK2A1, AOX1, TNS1, PTGDR2, PTP4A3, PSME1,
APOBEC3H, HOXC4, LIMD1, GCK, HPX, ATG4A, EPB41, TNK1, PIGA, TXLNA, PTCH2, NOP56, TRAF3IP2, KPNB1, CLDN6, CUL7, SPO11, STIM2, PRDM15, STK3, ASXL3, DCX, BTG3, HOXA4, RASGRP2,
STAP2, ELF3, EIF2A, GGT1, CIDEB, FOXN3, NIPAL2, STAG1, MLXIP, PTMA, ELAVL3, TRIP13, SH3KBP1, MAP3K13, CMTM6, REEP5, IFNK, PDCD6IP, MGAM, PCLAF, IL17B, DNAJA1, PLXNB1, SSTR1, TRIM17,
FGF21, VPS4A, SMC5, PPP1R13B, ADAM9, UBE2L3, ZMYND11, AGO4, CASR, HOXB3, NR2C2, EIF5A, CPT1C, RPL38, FLII, RRAD, DAP, RPS5, DUSP3, ATOH1, LUM, SRXN1, TRPC1, SH3GL1, MYO1F,
LARP1, PARP3, BHLHE41, B3GAT2, BTNL9, TRIM22, DUT, PGM3, TERF2IP, RCVRN, TRIM8, FXR1, DDX1, MLLT6, PTPRU, TNFRSF19, TAGLN, HIPK3, IBSP, DCSTAMP, PLAGL2, SMN2, GTSF1, CD164, SPAM1,
UPRT, RFXAP, TMBIM4, AGRN, PASD1, INSM2, SRSF7, SETDB2, SIVA1, MARCHF5, TEAD4, ANKH, ACIN1, SMARCD1, BRCC3, CYP11A1, ANTXR1, PFKL, AMFR, POLE2, MYO1G, UBE2F, AIFM1, ASB2, NOX5,
RHAG, JMJD1C, IL17C, PRDX5, KDM5D, TJP2, PDE4D, CD2AP, CAB39, AFF3, WWTR1, FPR2, HNRNPF, S100A11, SH3BP5, GLP1R, DHH, S100A1, DAPP1, FMNL1, RC3H2, CBX6, SENP6, HIF1AN, SALL1,
IFI27, STRN, RECQL5, SLC1A4, RIOX2, UNC93B1, HYOU1, APH1A, PDX1, GPC5, FLNB, MAFG, PPP2R5E, SUCLG2, RPS25, AK2, ACOX1, KIR3DL3, SLC28A1, GREM1, CSNK2B, METTL16, WRAP53, BTN3A3, SSBP1,
RAD54B, HOXB8, TKTL2, LASP1, PLA2G2A, YWHAG, ERCC4, SLC27A2, GNB1, KLF10, TSPAN8, NIPAL1, CDK5R1, ACVR1B, PNPLA2, UGT2B7, SPART, H2AB1, SORBS1, ESRP1, PTPN3, SPRY4, MSH5, KCNQ1, HSPH1,
ATXN1, SF3B3, CYP2C8, HOXB9, SAV1, DLAT, TPP2, NAV3, ZNF292, CBR1, MOAP1, H3C6, CDCA8, CERS6, GP2, PDCD6, HOXB5, PEA15, RNF144B, NTN1, MIEF2, CCL23, FZD2, CPT2, UBE2T,
CCT4, GNL3, ADAMTS5, ZBTB4, MLH3, PHF1, NIPAL3, PHC1, CLPTM1L, MMP16, NDUFB9, MBTPS1, LAMC2, BNIP1, GAS7, IFNLR1, CITED2, CDCP1, MGLL, NTS, USP4, NECTIN3, IL25, SIRPG, DVL3,
SIGMAR1, NGDN, ATP2A2, LCOR, GMPS, PACC1, SFRP5, HOXC6, RPL8, CLEC11A, REG3A, ARSL, DBF4, UBE2V2, PYDC1, PROS1, FCRL6, PPID, ALKBH3, SBDS, LITAF, RASD1, TRIM31, LPAR1, SLC23A2,
ARHGAP26, PRDX6, ALKAL1, ILF2, LHX2, GRB10, HLTF, SMARCAL1, ECSIT, FGF23, TUBA4A, TKFC, PSMB1, USH2A, CABIN1, CHD8, PKN3, MYCBP, TALDO1, PPP4C, PHF23, NEIL2, SECISBP2L, MATN3, RPP30,
USP24, CSN2, AATF, MCM3AP, SF3B2, WDR48, MAP3K4, RNF213, SEPTIN10, CT45A1, EAF2, CHIC2, SF1, SERPINF2, TNIP2, TXNDC5, ADIPOR1, USP36, SPTLC3, DPY30, HOMER3, PDHA1, SI, ATAD2, PTBP2,
SPTLC1, SAA4, ADAT2, SERPINF1, CXXC4, DPF3, MIER1, IRGM, MAP4K3, VAMP8, MED13, C5, CLEC4A, SLC38A3, SALL2, IGFBP4, SAT1, MASP2, HEYL, ERCC6, CCL16, MYF5, PRNP, BAG4, LAMP3,
ANXA4, CDC73, SPINK1, SOCS4, OIP5, HFE, FCRL2, SLC31A1, IRS4, SNAP23, ATG9A, TRIAP1, TRIP12, DDX3Y, SEPTIN7, PLAAT4, CELF2, HSPB6, TBX3, HIVEP2, CNTN6, ABI1, TUBA1C, APOBEC2, CAMTA1,
SRCAP, SIK2, RBM10, KDM3B, POU2F3, CREB3L2, FSTL1, KANSL3, TRPC6, FOXQ1, PAXX, ITGB5, DSC3, SLC45A3, PRR5, FOXK1, TFF3, CRTAM, FAT3, ZNF274, EMP1, MORC3, NAP1L1, RRN3, SYNGAP1,
SLC38A2, HOPX, MT2A, NMD3, ELK4, DIRAS3, SAA2-SAA4, NR0B1, USP6, MARCO, TMPO, CTDSPL, ZFX, TRIB1, CRTC2, BAZ2B, SEPTIN6, PCDH10, POLR1A, MINK1, MYSM1, PCGF5, TRIM14, CREB3L1, APOBEC3D,
AFF4, LAPTM4B, STK38, GRPR, NOVA1, HILPDA, PDLIM5, ZYX, MARCHF1, HOXA13, FANCL, RPA3, RIOK1, WNT9A, MAD1L1, KLKB1, WIPI2, SORT1, ZBTB10, RBM15B, PSENEN, GC, RNF5, NUDT1, RPS18,
PSMB2, SPTLC2, UBASH3B, ROMO1, BRMS1L, TPD52, ACTA2, DYNLL1, LRTOMT, STK24, GDF9, PDE7A, CTF1, LRRC32, TNS2, NLRP12, POLQ, CTTNBP2, CAD, LILRA6, COMMD1, HMGB3, EPHA5, MT1G, ZBTB24,
CPSF6, TNS4, SOX12, LAPTM5, MSX2, RASGRP4, FLNC, RAB7A, EXOC2, BPIFA2, FSBP, HLA-DMB, SCD5, KLK10, TRIM29, CEP55, USP47, SLC22A2, CEP72, ALDH1A3, FABP7, ENPP1, TBXT, TIAL1, MPC1,
FGA, ZSCAN1, PRRX1, TCHH, PCK2, DOK1, WAPL, CNR1, BTNL3, SH2D3A, CCDC86, LIMA1, PLEC, AMY2A, ACSL1, H2AC13, SLC38A1, RAD54L, ARHGEF6, PIN1, RNASE3, PNKP, BAZ1B, RPL26, CD300LF,
CKAP2, GBP5, SWAP70, PIF1, EPHB3, PRPF40B, BTNL8, NOL4L, TRPM8, LTB4R, TUBB1, NR1H3, CLIP1, ATF7IP, TDP2, DAB2, HSD3B1, FOXP4, ADORA3, C5AR2, AMACR, KIF23, TRPV2, HOXC8, CNTN5,
NUP153, PPP1R12A, RPL19, SEMA3B, LPIN1, PRPF8, CBR3, CLEC2B, SLC39A6, CA1, SYCP1, RRAGB, PTPRA, PTPRM, IFNL2, ZNF143, CCL15, CDC5L, TSN, GPA33, PPP1R10, PLD2, SERPINA6, RGS16, SH2D3C,
EFNA4, SLC46A1, EIF2AK1, CFP, FKBP1C, CCDC50, CCL3L1, SOX3, FFAR2, CFB, MLXIPL, C1QBP, PRSS3, PTPN7, MMEL1, C1QB, PARP10, PDE7B, TREX1, NCOA6, RAB22A, DHX15, EDNRB, EPHB6, H3C2,
ITGAD, KRTAP1-3, RIN1, ITSN2, HDGFL1, DR1, ARHGAP35, JUNB, DNAJC3, TFF2, NRP2, ITGB8, LILRB3, DYRK1B, SLC22A1, CDCA7, ZBP1, EIF5A2, PPP2R1B, FDXR, ASPM, SLCO1B3, CCN4, KDM7A, RPL32,
TNFAIP2, OLFM4, LRPPRC, LY86, RNASEH1, FANCF, BDP1, DLEC1, SHPK, STIP1, HSPG2, FST, IRF6, ZBTB20, CNTLN, NSUN2, GSDMC, HOXA3, NTAN1, INSIG1, PLP2, PGAM4, ZNF683, PELI2, ACTN1,
NPHS1, ANXA6, PYGL, SAMD14, GPR65, NEK7, EPX, MST1, NXN, SENP5, KRT10, DLG1, ISG20, RAET1G, NAAA, MYLK, ZNF112, POU3F3, MED1, FOXF1, ACD, PABPN1, SUPT16H, REC8, DHX37,
IL11RA, ZFP1, RPL27, BAZ1A, SELENOP, TIPE2, ADAM29, PFKFB1, MYL9, SMARCD2, PGC, NKX6-3, SSRP1, DCTN1, PTGES3, PLSCR1, PIK3C2G, NNMT, EBNA1BP2, VAMP3, IL17RC, DNM3, ARHGAP5, TFF1, ERBIN,
HASPIN, GFM1, RBFOX2, TRIO, BRMS1, L3MBTL1, APOH, ARL11, MYBPH, CBFA2T2, DIO3, ASPH, RCBTB2, DDX46, TUBA3D, ABCC10, RIPK4, NPC1, ZFHX3, OTX1, SEMA6A, ST14, BCAR3, SLC22A16, GBP2,
CNR2, SLC38A5, SLC38A9, RPS29, OGDH, ATG9B, STK17B, ASZ1, TMOD1, CPEB1, DLX2, SARM1, UBE2L6, ELMO1, POLA1, SRSF9, BABAM2, CRABP1, UGT2B15, NUF2, PEG3, RRAGD, TPTE, SLC1A3, ELAVL4,
TRIM63, RTL4, YWHAQ, BTN2A2, BLVRA, MYL2, TFPI2, CACNA1C, MRTFB, COBLL1, IL27, TUBA1A, GHRH, ADAMTS4, ARID3B, TAGLN2, CYP2A6, LGALS3BP, MACC1, STAG3, ITGA9, HLA-DOA, GGPS1, ONECUT2, TCF15,
RBP1, TRAF7, TRIM11, SPOPL, RPL10, NDUFAB1, SLC1A2, CARS1, DAAM1, ZBTB1, KIF20A, MUC6, NR1I3, NUB1, FAAH, TWNK, RBFOX1, TRPM4, MEST, PYGB, PDE3B, PLAGL1, SETX, SLC25A6, RGS2,
CRTC1, CENPB, SRSF10, LRP8, PRDM5, HBP1, SULF1, EIF4G3, TRPV4, CELF1, RACGAP1, GOLGA2, SMPDL3B, GPR161, SLC2A5, TAP1, HSPBP1, TRIM59, CMPK1, TNPO3, EFNB3, PAK5, MEIS2, KLRC3, SLC22A8,
YAF2, UBB, ST8SIA4, TRPV6, DHCR24, DGUOK, AMY1B, GSDMB, BTG1, TEAD2, GATAD2A, PARN, ADAMTS1, PPP1CC, EPOP, ADCY9, ZFP91, ATP2A3, ING2, SEL1L, MRAS, CDO1, IPO8, DDX39B, ST3GAL1,
PTH1R, PDGFD, GPR55, SRI, TOP3A, RNASEH2B, KIAA1549, FLCN, PRKAA2, PPP1R9A, UCK2, CDX1, HSPB8, EIF3E, RNF41, GFRA1, ZFYVE1, LHCGR, USP3, HERC5, AUTS2, ACOXL, AQP1, HBD, ZNF618,
ASPN, HGS, SERBP1, AMOT, SDC2, SUB1, FBXW11, OTC, MYBBP1A, TUB, PKNOX1, RFXANK, PRRC2A, PATJ, ARIH1, WNK1, LRG1, UGT1A3, USP25, CNTN1, B4GAT1-DT, RAPGEF1, PFN3, YEATS4, CXXC1,
ATP5F1B, SAMSN1, RHOT1, MAPK15, RHOD, EPHB1, RRBP1, PRSS1, SHBG, FLOT1, GAD1, GRIN2A, RBM4, SLC26A3, PLCB2, PSME4, ACSL3, PFN4, CAMK2A, PREX2, LRRFIP1, HPGD, RCBTB1, NUSAP1, SEMA4A,
CCL14, HMBOX1, CTPS2, FBXW8, DUSP10, STAM2, COL4A2, AMY2B, PSME2, BTG4, TRIM56, ZNF7, BAIAP2, NLRP6, RNF114, MYOF, POLD2, TGIF2, H2AC6, FUT2, ZNRF3, PSMA3, SMOX, SESN3, RFTN1,
KCNJ6, FYRD1, DACH1, IDH3A, CCDC88A, HRH1, JAZF1, DDX11, SEMA4F, MARK3, FBN1, NID1, NRCAM, PKN1, RASAL1, SGPL1, DHX8, RMI1, IVL, ACVRL1, SSTR5, AKAP12, CDC16, AP3B1, FANCB,
TAGAP, CD248, RAD51AP1, ESRRG, NSMCE2, SNIP1, UGT2B4, SLC25A1, RALBP1, BASP1, OTX2, LFNG, CES2, MAGI3, HTRA1, HTATIP2, USP37, BMP1, UBA7, EPHX1, FDX1, SOX7, CNTFR, GSTO1, CD109,
DHX36, LIPE, DCP2, CCKBR, CHAT, TOLLIP, ADGRL3, TRPM2, TOMM22, OXT, PLIN1, CNTRL, TRIM32, EHF, BAG2, TMEM244, CENPS, MSMB, PKMYT1, APOBEC4, TSPAN7, IFI35, UBA6, TUBAL3, NME9,
FOXL2, ACACB, IGSF11, MAPK8IP1, RAB2A, RAB10, PLCB1, BMERB1, PPP1R14A, P2RY12, VIL1, KIF4A, ECM1, EIF1AX, BCAT2, MBTPS2, DUSP16, HES6, PDIA4, RMND5A, LAMA4, DPP8, LAT2, ANXA3, RAB35,
ADA2, UHRF2, NUDT21, PLCE1, LXN, HOMER1, PODXL, PPM1A, EXT1, DOCK10, CMTM4, ERAP2, ERN2, BOP1, SAMD9, ADAM8, CEBPG, AHSA1, CAMK1D, OSBP, ELF5, A2ML1, EEF1G, NMU, TRA2B,
GSTM3, BMPR1B, PPP3CA, NTF4, ERMAP, KLF7, LGR4, PTP4A2, GOT1, NPTXR, MAPK6, HMGB2, MUC5B, MDH2, SLC5A1, TUBA3E, RTKN, RASA2, HHIP, LIPA, ANLN, SLAMF8, SLC25A5, OTUD5, LTA4H,
HEATR6, UGT2B28, BEX1, MAN2A1, FUT7, CD101, UBE2H, DEFB4B, TSPAN33, GHR, TFDP2, GEMIN4, SLC23A1, SIRPB1, GAS2, RANBP6, GIT1, HOXB2, KRT75, NDN, STX1A, C1GALT1, TP53I3, DOHH, RSPO3,
AHNAK, THSD7A, LAMB1, KRT15, NR2F6, THEMIS, AVEN, FKBP2, MAN2C1, HOXA6, AASDH, FBXL3, CARD8, DDX4, GPRC5A, EMCN, IGLON5, FAM3B, VPS4B, SLPI, PPAT, HOXA1, SKAP1, SCGB1A1, HNRNPH2,
PLEKHO1, SNU13, AFF2, ARL2, UGT8, IMPDH1, PITX1, RASSF2, TUBB4B, PSMC4, BYSL, AKAP13, E4F1, AASDHPPT, EIF4H, CERS2, RARRES2, ABCA2, HBS1L, FRMD6, RPS9, HIP1R, ADIPOR2, NMT1, TCEA3,
NEUROG1, FABP3, ATP6V1B2, TNIK, TAAR9, ESAM, RPRM, ATXN3, MVK, DPF1, YIPF2, PSMB6, EPB41L3, CKS2, CDH15, HMOX2, SLBP, HADHA, CLDN2, PAK6, KNL1, NACC1, PSMD10, YBX3, KDSR,
CDK20, RPS28, MEPCE, NOP58, ANXA7, UGT2A3, CREB3L4, MS4A3, KLK2, RPS26, OS9, AQP9, SDF4, TMEM97, PLCB4, TLCD3B, GPS2, HM13, LAYN, PPEF1, AKAP1, HJURP, FZR1, CLEC4M, APOC1,
FLOT2, BRPF1, MPG, GINS1, HOXA2, FERMT3, MYF6, RND1, MCOLN1, CETN2, SLC8A1, RPE65, TUBB6, UGT1A5, PNPT1, SLC5A2, PARD3, RPL6, WWC1, TLX2, PDLIM4, MEOX2, ATP5IF1, AMER1, OMA1,
POLRMT, CDK16, CAPNS1, BTC, CISD1, RPS16, CASP14, PHF10, INPP4A, PPRC1, GTPBP1, ATN1, RTN4, SRPK2, PARL, CDK10, ANKRD11, SFTPC, RTCB, FOXF2, ALOX5AP, RALB, CDC23, STAU1, AFAP1,
BNIP2, SF3B6, BANP, NFIX, CBLL1, USP19, HERC1, EIF3B, LARP7, ASF1A, ATP6AP1, TUBB2B, RHOV, CIC, XRN2, GABBR1, FGF19, NELL1, TCP1, YPEL5, PSMB7, NFYC, HNRNPAB, UPF2, EIF3D,
NCKAP1L, D2HGDH, RPS10, CAPRIN1, TBX5, DTYMK, THOC1, CERK, STAMBPL1, PHC2, INHBA, PA2G4, BUD31, DOK3, EXOSC10, OCA2, RPL3, CRABP2, SPAG9, LGALS2, ERC1, DCTD, PPA1, FAT2, STAMBP,
HPN, EDIL3, IRX3, SCAI, PCDH9, UQCRC2, FCHSD2, CLC, CAV2, PDE4DIP, SPINK2, KLF12, H4C5, SULF2, LAMC1, SDCBP2, H1-1, UGT2B10, FUT1, MGAT3, PTPRS, GDF1, SRP72, PDS5B, PSMD3,
CTNNBIP1, TTF1, CDC14A, EN1, QPCTL, SKIL, RPS27, NOX3, PSAP, PHLDA3, PCYT1A, PYGM, CIRBP, SENP7, C9orf72, MTBP, DEFB103A, RNF40, APOC3, RASSF3, GGCT, RAB4A, UGT2A2, TUT4, NIBAN3,
OSCAR, PRSS57, SGMS1, PLP1, PTGIS, TICAM2, ORAI2, RAET1L, SLC10A1, ADAM15, CYFIP2, FANCE, GH2, USF2, SMARCD3, CAMK1, SMOC2, UGT2B11, TOB2, PARP4, PARP12, HRH4, DBR1, ITSN1, ZNFX1,
IRX1, GNRHR, AKAP9, SAP30, NIPAL4, KPNA3, FAM120C, GRIA1, SIK3, SLC6A3, POR, KCNF1, SYN1, CD302, UBE2B, SIGLEC5, SYCP3, RAP2A, SLC5A8, H2AC1, TASP1, VENTX, GIMAP5, ZNF711, MAGEA9,
LDOC1, TRPC5, BICRA, PLD1, TUBA8, FCN1, JMY, EIF3H, POLE4, PRDM11, HERPUD1, ASF1B, SF3A2, CLEC4D, DCAF16, AOC1, TRIM44, THRAP3, KLF15, DNAL1, PYGO2, FBXL5, APRT, NQO2, SOX18,
ZDHHC4, C4BPA, ETV7, RPLP2, CASZ1, CDC42EP3, ZFPM2, LAIR2, ARIH2, AK4, IL17D, CHD1L, NCBP1, EHD1, IFITM2, PORCN, A1BG, PGRMC1, FOXK2, ELAC2, USP12, NABP1, CSNK1D, PAX9, TCF7L1,
CYB5R2, SLC2A6, BMP15, HAO1, ALDH3A1, MIEF1, ZKSCAN7, ALDH1A2, CUL9, SORL1, TOX3, GFPT2, ENPP3, SRM, PELI3, SULT1B1, P2RX1, ADAMTS3, TRIM62, GDF2, YIPF6, CASTOR1, CTSW, CERS1, TIMP4,
MPP3, SLC2A12, HRH2, KCNA5, SLCO1A2, MAP3K10, PTGDS, PSMA1, STK33, APTX, ZNF608, GCNT1, RNF125, PCDH17, MAGEA9B, RPL30, C1GALT1C1, ORAI3, PTAFR, GREB1, CDC42BPA, RPL10A, FECH, DHPS, ACVR2B,
RXRB, TNIP3, UMPS, RIT1, ITGA11, HMGCS2, CTDSP1, VLDLR, TUSC3, SELENOW, OAZ1, SLC13A5, MAP4K2, EYA1, PLA2G10, PCGF3, MTHFD1L, EPHX2, RHOF, MACROD1, HLA-DOB, SNW1, DSC2, MORC4, ECE1,
HCAR1, MTRR, RXRG, MCPH1, LEMD1, RAE1, ABCB11, KIFC1, ITGB6, CEMIP, NAT10, MAP3K9, OTUD1, MARK1, DCD, GP9, SMAD1, SPDEF, SHKBP1, PBX2, COL6A3, CXCL17, ARID4B, GATA5, ZNF148,
CLIC1, UCHL3, HRG, SUGP1, SCAP, VAMP7, TUBB4A, TRPS1, STAM, SLC25A37, RNF115, AKR1B10, MAGEA2B, HOMER2, PTPMT1, KIF14, CLCF1, ME1, KARS1, SYT1, SP140L, UBE4B, CALM1, UBQLN1, TCEA1,
CHN2, SULT1C4, KLHL20, NDRG4, STAC, PDS5A, DLGAP5, FCER1A, TENM2, TACC1, HAS3, TRPC3, SLC6A4, STK39, CHD9, B3GNT3, CSH1, RUNDC3B, ZRANB3, ANO6, NGLY1, SOD3, SCT, PIEZO1, SDC3,
ASB13, N4BP1, AAK1, PYCR2, POMP, IDE, PCDH11X, IQGAP2, SCUBE2, EIF3F, CORO1C, RASSF10, ADD3, MAPKAPK3, PCM1, ZHX1, LPAR3, TDRD3, GUCY2C, GRAP, MYO5A, DLX6, FOXE1, GTF3C1, CAMK2D,
GPR18, ALOX15B, CISD2, PLEKHA2, CKAP4, FCN2, CYP7A1, ETV3, DUSP14, AANAT, USP10, ADARB2, IGFBP6, TM4SF1, SNRPN, PTPRN, PLA2G6, ADAM19, NODAL, ZFAT, TMEM11, SYVN1, AEN, GTF2H1, COMP,
UBE2G1, CPA4, F10, PROM2, KYNU, CDH6, C1QC, CERT1, NPHS2, BACH1, ETNK1, ZBTB46, HABP4, ZBTB14, NINL, MORF4L1, ATP2B4, PABPC4, CDKL3, KLF8, PPAN-P2RY11, TWF1, EPSTI1, SSTR3, DRAM2,
CENPC, SAMD9L, ADRB1, MGA, PTPN23, PTPN21, RGS10, ST8SIA2, SLC43A2, MRO, CLEC5A, SEC13, MATR3, MCM2, TCF21, MGAT5, WDR55, ATP5F1A, RETREG1, ZNF652, NR2F1, DLD, THAP4, SERPINB1, CKAP5,
SULT1C3, DPYSL2, MAGED2, CRYAB, ESM1, DUSP7, NOCT, PSPC1, CHAF1A, MFNG, PDE6B, THBS4, MASP1, NLRP14, SPANXA2, SNAP25, SNX2, FMNL2, ALDH4A1, PRKCG, HAT1, H4C4, CYSLTR1, STAB2, DHRS2,
ARHGEF28, CYP26A1, VRK1, AKR1C2, HBA2, DAP3, PLPP3, ZNF750, DIAPH3, MYO9B, FNDC3B, DCP1A, NOL3, RBM14, UBE2E1, GLT1D1, APOM, CAST, INTS3, ARHGEF11, COPRS, DSG2, FOXD1, IAPP, GLDC,
RASGRF2, ZNF185, SLC16A14, RGCC, PKLR, COL5A2, TGM1, LPO, CD2BP2, SEMA3F, RPS2, CLIC4, LPAR6, RCC2, CXXC5, ARHGEF3, TRAP1, NEO1, SOAT1, LAMB3, ADCY4, NCAPH2, FZD10, PPFIBP1, DSPP,
MMP24, TRIM45, HADHB, RPS13, UBXN4, PDK3, ATF6B, SULT1E1, SPANXA1, CSTA, ADH5, PEF1, ACADM, BMP3, PUF60, PPM1G, ARTN, NEIL3, KISS1, IL12A, EI24, PTGER2, ELSPBP1, GABBR2, RAB1A,
MAPRE1, MAP1LC3C, TRIM65, CMIP, PARVB, RPS23, SEMA7A, LIMK2, PTPN9, TTI1, HYAL2, ZNF224, ST6GALNAC1, MTUS1, NUP88, PCDH7, HAS1, RSPO2, LTBP1, ADGRG1, GDF11, CMKLR1, DDC, BEX2, ZFHX4,
TAGLN3, RAP1GAP, ISCU, RPL27A, MACROD2, STK10, WDFY3, NELFE, DNM1, LAMTOR1, RTL1, SLC49A4, THRA, RHOJ, CHD6, DOCK4, ZDHHC11, ZIC1, ENO3, ATXN3L, MGST1, TMPRSS15, ENC1, TMEM176A, RHOBTB1,
CYB5A, CCDC88C, NOB1, ARHGAP45, CARD6, SNX9, LINC02983, NR5A2, PHLDA1, SMG7, ATXN7L3, SOX8, SUMO3, PSMB4, RBM23, LPAR5, COL5A1, MICU1, KIF2A, CUBN, ST3GAL6, CYP51A1, PRIMA1, SFTPD, LSG1,
TLE5, HARS2, STOML2, TLE3, ATP5PO, KLHL11, EIF5AL1, RNASET2, RGS17, CNN3, DCUN1D1, NDUFS1, CSN3, SF3B4, GOLGB1, CSTF2, CSMD1, VPS18, PHF12, TMEFF2, TPRG1, KALRN, TAF1L, USP29, ANP32E,
INPP5J, TUT1, ZNF280A, WARS1, ECPAS, CDYL, COL11A1, NT5C, ABCC8, ZNF362, ALAS1, BAG5, GPR78, KCNRG, CPT1B, CDC42BPB, H2BC8, RMI2, RGS4, GPR68, SLC4A1, STT3A, ALAS2, RNF146, DBT,
TFR2, PCDH8, PAX1, DEDD, ADGRG7, XPOT, SAP18, PTPRN2, CAVIN1, ACOD1, ANAPC7, PDHB, NRL, PPP2R3A, GRAMD1B, PRXL2A, ARHGAP24, PDCD5, VAPA, PIK3R6, PSMA5, KIF18A, PITX2, ARPP21, NIPA2,
UFD1, NUP62, TRIP6, KCNH1, UCP3, MAGEA2, POU5F1B, CALM2, CARS2, RPL4, RFC3, CSTB, SP6, UBE2O, S100A2, TCFL5, TRIM37, CTSA, AMOTL1, GP5, EIF4E2, FOXR2, HBG1, SHOC2, SRRM2,
FCN3, APLF, CNOT7, RASAL2, DHRS11, ICMT, WDHD1, ACADVL, NDUFA9, LNX1, CYB5R3, TAOK1, ORC6, ZNF410, BLOC1S1, AZU1, SCN5A, PLVAP, DOCK11, RGS19, USP33, TIPIN, DLX4, SPRYD7, GRIK5,
FOXD2, PABPC3, TOX4, AZIN1, GLG1, IL20RA, SALL3, ATP2A1, ACTR2, SPNS2, CCT3, WDR82, SLC22A12, ECT2L, TBL1Y, PRDM6, HRNR, NADK, CPEB4, LYAR, MIA3, JAM3, DERL3, SLC28A2, SLC39A7,
FBLN1, PRKAB2, SEC16A, COL4A3, POGLUT1, UBA52, SCN9A, EIF2S2, SOX13, TRH, TLE2, GHSR, WDCP, SEM1, PPT1, ANAPC1, MUC13, FEM1B, MACF1, PON2, POLD3, ARNT2, PSMD2, CTNNA3, PUM2,
ABCA6, FBXO3, APOA4, FFAR3, CYB561A3, RLIM, H4C1, CPEB2, LHPP, DCC, CYSLTR2, GPR15, GNA15, LPAR2, TGM6, DBH, RPS15A, JUP, GRIK2, PRPF19, FBXO7, TRIM16, ST3GAL4, ELOVL6, ABRAXAS1,
NR6A1, CERS5, MORC1, AHSG, DPPA3, MYO18A, DYNC1I2, ABCB8, CNPY3, CH25H, APOL1, ELK1, H2BC10, RPS11, TARS1, AHRR, YWHAH, SNCG, CST7, CELSR1, SLC39A14, L2HGDH, ITGA7, EDC4, G0S2,
SLC7A8, USP39, CNOT6L, ROBO2, TMEM14C, RPL18A, HGFAC, RBM17, STK17A, EIF2D, KCNG1, NKAP, SHQ1, LIN9, ATAT1, TAF3, SPINT1, HOXB6, NRXN3, PKN2, TGIF1, MTREX, MTCH2, RAB6A, ZNF426,
BFAR, GATAD2B, RPL35A, DCLRE1A, ARPC1B, HLF, P2RY1, CSDE1, EPGN, TREML2, EML6, SRSF5, ANGPT4, DTX3, RAB31, P2RX5, CAPZA1, MCAT, MAGEA10, MNX1, NDUFB8, WASF3, GAN, DDI2, KCNA1,
SLC7A6, ANP32B, ASL, PFAS, GSTM2, AGK, UBE2E2, L3MBTL2, USP49, NEURL3, PYCR3, GSTA2, GDPD3, LRRC15, ALKBH2, DAZL, CTDSP2, TFCP2, SLC27A1, SPPL2A, LTV1, UXT, DBN1, VASH1, GRK3,
DLX3, PUM1, REM1, DCXR, ZP3, MSH4, BAMBI, FASTKD4, MTMR2, PPME1, MAGI2, LY6K, JAML, TCOF1, RASA4, SNRNP200, TMC8, TSC22D1, FOXR1, SACK1D, GRHL2, MIB2, CYB5B, NCAPD2, PSMD11,
HECW2, POLG, GEN1, MMP28, NBEA, ZRANB1, RPS7, H2AZ2, CYP2R1, HCAR2, ANGPTL2, SGTA, MARCKSL1, SLC6A14, HTR2A, UBR4, PUS7, SPAG5, ERP44, MYH10, SERPINB3, CORO7-PAM16, TOMM40, SMYD1, SERPINE2,
MBNL2, CPS1, RFC4, BAIAP2L1, PDE8A, CRYGC, VANGL2, KLF14, EDAR, NPM2, CTSH, SLC29A3, FBXO38, GYPB, CACNA1D, FGFRL1, SCN10A, UBL4A, ENTPD8, PSMD7, PSMD1, SKAP2, CHAF1B, VIPR1, BLACAT1,
SNRPB, DDX43, C12orf57, RFWD3, H4C2, SNRPD1, PHF2, EMP2, SNX29, MIA, ADRB3, CALB1, FNDC5, AK1, SMS, STRADA, CACNA1E, HBA1, REG3G, RPL29, SF3B5, CCL4L2, IL36R, SUN1, TGM7,
URM1, TMEM176B, CYTH1, AQP7, TAF9, BABAM1, TFDP3, SBF2, AIMP1, DIAPH2, ATOX1, ETV2, GRHL3, CTDSPL2, USP30, RBP2, ST8SIA1, LUC7L2, SIM2, GPM6B, NFASC, HBE1, NKD2, UTF1, NMT2,
MMP15, CBLC, DDX18, SLC1A1, MEGF10, AQP2, RGS12, CTHRC1, MOV10, RGMA, DPP7, EZHIP, AGR2, FUT3, DMAP1, PITPNM3, TRIP10, ADORA2B, RGS8, NCAPG2, MT1X, IL36RN, PARP6, RFC2, TRPM3,
MAFF, CENPM, SLC22A3, TBC1D4, PRKCH, IARS1, PREP, ATAD5, WDR74, ADAM22, PLK5, ZBTB38, VRK2, AZGP1, GUK1, COL10A1, GPHN, AGAP2, PLXNC1, CST4, UFM1, BCAS3, SMG6, EPS8, TUBB8,
SLAMF9, STRN3, KCNMA1, GTF3A, COL12A1, ITPA, SETD6, STC2, HEPH, RBM6, CDH4, POLA2, ARAP3, TNXB, NFS1, LALBA, KIF15, NEUROG2, CLNS1A, RBMS1, ZIC2, H4C3, CTSZ, FXN, YME1L1,
QRSL1, DPPA2, CACNA1A, SHFL, TENT4A, ADCY6, USP17L25, SLC22A6, NPRL2, LECT2, SASH1, COP1, RPS21, RNF181, VGLL4, H4C9, H4C14, H4C12, EPHA10, ZKSCAN3, JAM2, ARF4, ELOVL5, CPSF3, RAB3D,
H4C13, GPC6, RGS5, CNBP, PSMA8, EPPK1, PTP4A1, TXNRD3, ATP5MC3, SIPA1, TMEM37, DOCK5, CEBPZ, EFEMP1, SOX21, CIAPIN1, TSPAN1, SH2D2A, COL6A1, CAMK2B, LZTR1, KRT16, LGR6, RNPC3, SNAP29,
TGOLN2, CPEB3, SNRPD2, PYGO1, GSTA4, PRSS2, MORC2, DDX39A, ERCC6L, PITRM1, PTGFRN, SHPRH, ELOA, NDFIP1, DHX33, NCK2, NNT, H2AB2, CCAR1, ALDH1L1, B4GALT1, SLC39A8, DPF2, DIS3L2, NBPF10,
ST6GALNAC5, GLO1, KDM8, SLC6A2, SH3PXD2A, LAMA3, GCNT2, CYP2C18, GRK5, DDX10, RANBP17, GNG11, RHOBTB2, HCFC2, RPS8, KDM4E, NLRC3, RNF111, CD14, SRSF4, FMC1-LUC7L2, CT45A5, MAPKAPK5, ITM2A, DGAT1,
H1-6, CCN3, SEPTIN5, MGP, CDK11A, STK38L, PLOD2, RPL35, CCT2, SLC16A8, MBNL3, HLA-DQB2, PLCD1, SHOX2, CLK4, EIF3C, SAFB, NMI, GTSE1, PMEPA1, AKR1A1, CAB39L, ACAT1, CNOT6, CLDN11,
H4C11, CCDC25, TMSB10, MT1A, CLCN3, DET1, PRG4, ANAPC5, HNRNPR, SRRM1, MYL12B, BIN2, TUSC2, RAP1GDS1, CACNA1G, AHCYL1, PIMREG, NAT1, NR5A1, COPS6, CRNN, SLA2, RORB, DCLRE1B, FMN2,
SLC9C1, PPP1R16B, TBC1D7, PPP3CB, MARK4, HPSE2, ZHX3, AGPAT2, MED20, CALCA, TFEC, LARS1, FAAP24, PRKAR2B, ATP7B, PITPNC1, ARHGAP20, EEF1B2, DEAF1, LARS2, NNAT, RPL21, TENT2, GLIPR1, NTSR2,
PADI2, PRG2, CNDP2, EBAG9, CNOT8, GRHPR, SRP9, UBN1, ADCY3, SPRED2, KLK6, P2RY14, MKRN1, NCAPG, SLCO2A1, WNT8A, ENAH, IRAK1BP1, APOC2, PAOX, VOPP1, CYGB, WNK2, PSMD12, CD5L,
PAPPA, HNRNPH3, SMDT1, COX6B1, RGS20, UNC119, EMP3, BATF2, EIF3J, SETD5, CLEC16A, GRIA2, PSMC1, DTX2, ACSBG1, RBM24, P2RY11, TSPAN18, SMG5, PSMC6, PPP2R2C, RHCE, NKAIN2, SRCIN1, FEZF1,
ASPSCR1, GIMAP4, OSGIN1, PPP2R5D, BCCIP, ADARB1, UBE2G2, ADCY7, SLC44A1, SPINK5, ITGA10, CDCA7L, NR2E1, DGAT2, ADAM23, NLRP4, UPP1, GYPE, DEGS1, IL22RA2, TPSAB1, BCO1, ATAD1, FOXJ2, DISC1,
PPP1R1B, ZNF281, MIB1, COIL, SUN2, POU3F1, DBNL, PDZD4, SH3BP2, STX19, TPTEP2-CSNK1E, DEFA1B, PENK, RELT, NKX1-1, LIMD2, NEUROG3, TMPRSS11D, PTPRR, HOXC11, NARS1, RPL7A, KRT6A, PAQR3, CECR2,
NOLC1, PFDN4, MPEG1, CNP, NKIRAS2, HOXD8, ACADL, RNF38, RBM3, ZCCHC4, ANXA11, RPS27L, EXOSC3, ARRDC1, STMN2, SLC18A2, P2RX4, SUCNR1, CKLF, GNB5, SPAG6, TPM2, SLC15A1, RAB14, LAX1,
SMARCAD1, PLXNA1, MYO10, HMGN5, ADAMTS9, CRTC3, ELF2, NOXA1, SUCLG1, NASP, CTNNA2, FBXW4, GHRHR, LTB4R2, PRPH2, ABCB7, AMOTL2, MSL2, SGMS2, OSBPL10, CYP4B1, FABP2, MRPL41, FBXO25, LAMA5,
NKX6-1, MPHOSPH8, RGS3, GNMT, ADORA1, ZWINT, GPR17, RPS6KA6, COXFA4, OLIG1, OPCML, ABI2, CHMP6, GDAP2, RSF1, OARD1, GPBAR1, RPS6KA4, SFMBT2, DOCK3, PTPA, TSPAN32, VEZF1
